11694447-Figure2
Homo sapiens, Harmonizome dataset GeneSigDB Published Gene Signatures

Study: PMID:11694447
Link: http://genesigdb.org/genesigdb/signaturedetail.jsp?signatureId=11694447-Figure2
Set type: PubMedID
Association: gene-PubMedID associations by PubMedID of publication reporting gene signature
Measurement: association by data aggregation

Genes (69):
ATF4 BCL3 BIRC3 CASP4 CCNH CCR1 CD55 CD69 CEACAM1 CEBPE CFHR2 CLEC2B CXCL8 CYP1A2 DDX21 DNTTIP2 DUSP5 DUSP6 EBP EGR1 EGR2 EGR3 ENO1 FOSL2 FUCA1
GADD45A GK HBEGF HEXA HIF1A HLX HMGCR HSPA6 ICAM1 ID2 IDI1 IER2 IER3 LCP2 LIMK2 LMNB1 MAPK6 MKNK1 MYO5B NFE2L2 NFIL3 P2RY2 PDE4B PIM1 PRRC2A
PSMB4 RAB21 RGS2 RHOH SCRIB SFPQ SGK1 SRI SRSF3 SUPT6H TLR1 TMF1 TPM4 TRA2A TRGC1 UPP1 YES1 ZFP36L2 ZYX
